Organism: Bos taurus
Source: Gene Ontology annotations
Aspect: biological process
Evidence codes: ISS sequence or structural similarity

Genes annotated directly (1):
- KCNRG (potassium channel regulator): involved in, ISS

GO term: negative regulation of delayed rectifier potassium channel activity
Any process that stops, prevents or reduces the frequency, rate or extent of delayed rectifier potassium channel activity.
Identifier: GO:1902260
Synonyms: down regulation of delayed rectifier potassium channel activity; down-regulation of delayed rectifier potassium channel activity; downregulation of delayed rectifier potassium channel activity
Parent terms: is a regulation of delayed rectifier potassium channel activity; is a negative regulation of voltage-gated potassium channel activity
